# Nausea and vomiting

Organism: Homo sapiens
Source: Enrichr library DisGeNET
Set type: genes associated with a disease
Resource: https://www.disgenet.org

Genes (131):
- ABCB1 (ATP binding cassette subfamily B member 1)
- ABCC1 (ATP binding cassette subfamily C member 1 (ABCC1 blood group))
- ACTG2 (actin gamma 2, smooth muscle)
- AQP2 (aquaporin 2)
- ATP7A (ATPase copper transporting alpha)
- ATRX (ATRX chromatin remodeler)
- AVPR2 (arginine vasopressin receptor 2)
- BAZ1B (bromodomain adjacent to zinc finger domain 1B)
- BCL10 (BCL10 immune signaling adaptor)
- BIRC3 (baculoviral IAP repeat containing 3)
- BRAF (B-Raf proto-oncogene, serine/threonine kinase)
- BRCA1 (BRCA1 DNA repair associated)
- C4A (complement C4A (Chido/Rodgers blood group))
- CAV1 (caveolin 1)
- CCN2 (cellular communication network factor 2)
- CCR1 (C-C motif chemokine receptor 1)
- CCR6 (C-C motif chemokine receptor 6)
- CHDH (choline dehydrogenase)
- CHPT1 (choline phosphotransferase 1)
- CHRM3 (cholinergic receptor muscarinic 3)
- CLIP2 (CAP-Gly domain containing linker protein 2)
- CNR1 (cannabinoid receptor 1)
- COMT (catechol-O-methyltransferase)
- CPOX (coproporphyrinogen oxidase)
- CPT2 (carnitine palmitoyltransferase 2)
- CTLA4 (cytotoxic T-lymphocyte associated protein 4)
- CTNNB1 (catenin beta 1)
- DAXX (death domain associated protein)
- DHDDS (dehydrodolichyl diphosphate synthase subunit)
- DLEC1 (DLEC1 cilia and flagella associated protein)
- DNASE1L3 (deoxyribonuclease 1L3)
- DPYD (dihydropyrimidine dehydrogenase)
- ECE1 (endothelin converting enzyme 1)
- EDN3 (endothelin 3)
- EDNRB (endothelin receptor type B)
- ELN (elastin)
- EPCAM (epithelial cell adhesion molecule)
- ERAP1 (endoplasmic reticulum aminopeptidase 1)
- EWSR1 (EWS RNA binding protein 1)
- FAN1 (FANCD2 and FANCI associated nuclease 1)
- FAS (Fas cell surface death receptor)
- FOXP1 (forkhead box P1)
- GALT (galactose-1-phosphate uridylyltransferase)
- GATA2 (GATA binding protein 2)
- GDNF (glial cell derived neurotrophic factor)
- GLA (galactosidase alpha)
- GTF2I (general transcription factor IIi)
- GTF2IRD1 (GTF2I repeat domain containing 1)
- HLA-B (major histocompatibility complex, class I, B)
- HLA-DPB1 (major histocompatibility complex, class II, DP beta 1)
- HLA-DRB1 (major histocompatibility complex, class II, DR beta 1)
- HLCS (holocarboxylase synthetase)
- HMBS (hydroxymethylbilane synthase)
- HTR3A (5-hydroxytryptamine receptor 3A)
- HTR3B (5-hydroxytryptamine receptor 3B)
- HTR3C (5-hydroxytryptamine receptor 3C)
- IGH (immunoglobulin heavy locus)
- IKZF1 (IKAROS family zinc finger 1)
- IL10 (interleukin 10)
- IL12A (interleukin 12A)
- IL12A-AS1 (IL12A antisense RNA 1)
- IL23R (interleukin 23 receptor)
- IRF5 (interferon regulatory factor 5)
- ITGA6 (integrin subunit alpha 6)
- ITGB4 (integrin subunit beta 4)
- KIAA0319L (KIAA0319 like)
- KIT (KIT proto-oncogene, receptor tyrosine kinase)
- KLRC4 (killer cell lectin like receptor C4)
- KRAS (KRas proto-oncogene, GTPase)
- LIMK1 (LIM domain kinase 1)
- LIPA (lipase A, lysosomal acid type)
- LMOD1 (leiomodin 1)
- MALT1 (MALT1 paracaspase)
- MEFV (MEFV innate immunity regulator, pyrin)
- MLH1 (mutL homolog 1)
- MLH3 (mutL homolog 3)
- MMUT (methylmalonyl-CoA mutase)
- MSH2 (mutS homolog 2)
- MSH6 (mutS homolog 6)
- MT-CO1 (mitochondrially encoded cytochrome c oxidase I)
- MT-CO2 (mitochondrially encoded cytochrome c oxidase II)
- MT-CO3 (mitochondrially encoded cytochrome c oxidase III)
- MT-ND1 (mitochondrially encoded NADH dehydrogenase 1)
- MT-ND4 (mitochondrially encoded NADH dehydrogenase 4)
- MT-ND5 (mitochondrially encoded NADH dehydrogenase 5)
- MT-ND6 (mitochondrially encoded NADH dehydrogenase 6)
- MT-TF (mitochondrially encoded tRNA phenylalanine)
- MT-TH (mitochondrially encoded tRNA histidine)
- MT-TL1 (mitochondrially encoded tRNA leucine 1 (UUA/G))
- MT-TQ (mitochondrially encoded tRNA glutamine)
- MT-TS1 (mitochondrially encoded tRNA serine 1 (UCN))
- MT-TS2 (mitochondrially encoded tRNA serine 2 (AGU/C))
- MT-TW (mitochondrially encoded tRNA tryptophan)
- MYH11 (myosin heavy chain 11)
- MYLK (myosin light chain kinase)
- NLRC4 (NLR family CARD domain containing 4)
- NLRP3 (NLR family pyrin domain containing 3)
- NRTN (neurturin)
- OPRM1 (opioid receptor mu 1)
- OR2AG1 (olfactory receptor family 2 subfamily AG member 1)
- PAH (phenylalanine hydroxylase)
- PDE4A (phosphodiesterase 4A)
- PDGFRA (platelet derived growth factor receptor alpha)
- PIK3CA (phosphatidylinositol-4,5-bisphosphate 3-kinase catalytic subunit alpha)
- PMS1 (PMS1 homolog 1, mismatch repair system component)
- PMS2 (PMS1 homolog 2, mismatch repair system component)
- PRTN3 (proteinase 3)
- PTEN (phosphatase and tensin homolog)
- PTPN22 (protein tyrosine phosphatase non-receptor type 22)
- RET (ret proto-oncogene)
- RFC2 (replication factor C subunit 2)
- RHBDF2 (rhomboid 5 homolog 2)
- RNF6 (ring finger protein 6)
- RRM1 (ribonucleotide reductase catalytic subunit M1)
- SDHA (succinate dehydrogenase complex flavoprotein subunit A)
- SDHB (succinate dehydrogenase complex iron sulfur subunit B)
- SDHC (succinate dehydrogenase complex subunit C)
- SEMA3C (semaphorin 3C)
- SEMA3D (semaphorin 3D)
- SLC17A5 (solute carrier family 17 member 5)
- SLC46A1 (solute carrier family 46 member 1)
- SMARCB1 (SWI/SNF related BAF chromatin remodeling complex subunit B1)
- STAT4 (signal transducer and activator of transcription 4)
- TBL2 (transducin beta like 2)
- TGFBR2 (transforming growth factor beta receptor 2)
- TLR4 (toll like receptor 4)
- TNXB (tenascin XB)
- UBAC2 (UBA domain containing 2)
- VHL (von Hippel-Lindau tumor suppressor)
- WT1 (WT1 transcription factor)
- WWOX (WW domain containing oxidoreductase)
